# NONHSAG024349

Organism: Homo sapiens
Source: miEAA, NPInter precursor

microRNAs (3):
- hsa-mir-6838
- hsa-mir-148a
- hsa-mir-148b
